# Cation channels sperm associated (CATSPER)

Organism: Homo sapiens
Source: HGNC gene groups

The cation channels of sperm also known as Catsper channels or CatSper, are ion channels that are related to the two-pore channels and distantly related to TRP channels. The four members of this family form voltage-gated Ca 2+ channels that seem to be specific to sperm. As sperm encounter the more alkaline environment of the female reproductive tract, CatSper channels become activated by the altered ion concentration. These channels are required for proper fertilization. The study of these channels has been slow because they do not traffic to the cell membrane in many heterologous systems.

Members (4):
- CATSPER4 (cation channel sperm associated 4)
- CATSPER3 (cation channel sperm associated 3)
- CATSPER1 (cation channel sperm associated 1)
- CATSPER2 (cation channel sperm associated 2)

Identifier: HGNC group 186
Parent terms: subgroup of Voltage gated ion channels; subgroup of Calcium channels
